CAMPTOTHECIN
Homo sapiens, DGIdb

Targets (35):
- ABCB1 (ATP binding cassette subfamily B member 1): NCI
- ADAMTSL4-AS1 (ADAMTSL4 antisense RNA 1): DTC, NCI
- ATAD5 (ATPase family AAA domain containing 5): DTC
- ATXN2 (ataxin 2): DTC
- BAX (BCL2 associated X, apoptosis regulator): NCI
- BDNF (brain derived neurotrophic factor): NCI
- BIRC5 (baculoviral IAP repeat containing 5): NCI
- CDK4 (cyclin dependent kinase 4): NCI
- COL18A1 (collagen type XVIII alpha 1 chain): NCI
- CYP1A2 (cytochrome P450 family 1 subfamily A member 2): DTC
- CYP2C19 (cytochrome P450 family 2 subfamily C member 19): DTC
- CYP3A4 (cytochrome P450 family 3 subfamily A member 4): DTC
- DCK (deoxycytidine kinase): NCI
- EHMT2 (euchromatic histone lysine methyltransferase 2): DTC
- GSTP1 (glutathione S-transferase pi 1): NCI
- HBB (hemoglobin subunit beta): DTC
- HIF1A (hypoxia inducible factor 1 subunit alpha): DTC
- HNRNPA1 (heterogeneous nuclear ribonucleoprotein A1): DTC
- HSD17B10 (hydroxysteroid 17-beta dehydrogenase 10): DTC
- HUS1 (HUS1 checkpoint clamp component): NCI
- MAPK9 (mitogen-activated protein kinase 9): NCI
- MGMT (O-6-methylguanine-DNA methyltransferase): NCI
- MTOR (mechanistic target of rapamycin kinase): DTC
- NFE2L2 (NFE2 like bZIP transcription factor 2): DTC
- PIK3CA (phosphatidylinositol-4,5-bisphosphate 3-kinase catalytic subunit alpha): NCI
- PIK3CB (phosphatidylinositol-4,5-bisphosphate 3-kinase catalytic subunit beta): NCI
- TGM2 (transglutaminase 2): NCI
- THBS1 (thrombospondin 1): NCI
- THPO (thrombopoietin): DTC
- TOP1 (DNA topoisomerase I): inhibitor; ClearityFoundationClinicalTrial, DTC, TTD, TdgClinicalTrial
- TOP2A (DNA topoisomerase II alpha): NCI
- TP53 (tumor protein p53): JAX-CKB
- VDR (vitamin D receptor): NCI
- WRN (WRN RecQ like helicase): NCI
- XRCC5 (X-ray repair cross complementing 5): NCI
